# ZCCHC6

Organism: Homo sapiens
Source: miEAA, miRTarBase mature

microRNAs (2):
hsa-miR-335-5p, hsa-miR-629-5p
